# positive regulation of opsonization (GO:1903028)

Organism: Homo sapiens
Source: miEAA, GO Annotations indirect mature

microRNAs (147):
- hsa-miR-1-3p
- hsa-miR-103a-2-5p
- hsa-miR-1269a
- hsa-miR-1269b
- hsa-miR-1273c
- hsa-miR-1273h-5p
- hsa-miR-1279
- hsa-miR-128-3p
- hsa-miR-1288-5p
- hsa-miR-129-5p
- hsa-miR-1299
- hsa-miR-1303
- hsa-miR-149-3p
- hsa-miR-1827
- hsa-miR-1910-3p
- hsa-miR-192-3p
- hsa-miR-193b-3p
- hsa-miR-204-5p
- hsa-miR-211-5p
- hsa-miR-216a-3p
- hsa-miR-2467-3p
- hsa-miR-26b-5p
- hsa-miR-29a-3p
- hsa-miR-29b-3p
- hsa-miR-29c-3p
- hsa-miR-302c-5p
- hsa-miR-3065-3p
- hsa-miR-30b-3p
- hsa-miR-30c-1-3p
- hsa-miR-30c-2-3p
- hsa-miR-3117-5p
- hsa-miR-3125
- hsa-miR-3126-5p
- hsa-miR-3149
- hsa-miR-3192-5p
- hsa-miR-335-5p
- hsa-miR-3614-5p
- hsa-miR-3649
- hsa-miR-3658
- hsa-miR-3665
- hsa-miR-3672
- hsa-miR-3680-3p
- hsa-miR-3681-3p
- hsa-miR-3683
- hsa-miR-3689a-3p
- hsa-miR-3689b-3p
- hsa-miR-3689c
- hsa-miR-3713
- hsa-miR-378j
- hsa-miR-383-3p
- hsa-miR-3916
- hsa-miR-3929
- hsa-miR-3938
- hsa-miR-3977
- hsa-miR-4257
- hsa-miR-4311
- hsa-miR-4324
- hsa-miR-4329
- hsa-miR-4422
- hsa-miR-4478
- hsa-miR-4482-3p
- hsa-miR-450a-5p
- hsa-miR-450b-5p
- hsa-miR-4514
- hsa-miR-4519
- hsa-miR-4520-2-3p
- hsa-miR-4529-3p
- hsa-miR-4635
- hsa-miR-4640-5p
- hsa-miR-4649-3p
- hsa-miR-4692
- hsa-miR-4696
- hsa-miR-4722-5p
- hsa-miR-4726-5p
- hsa-miR-4728-5p
- hsa-miR-4752
- hsa-miR-4755-5p
- hsa-miR-4768-3p
- hsa-miR-4780
- hsa-miR-4782-5p
- hsa-miR-485-5p
- hsa-miR-499b-5p
- hsa-miR-5006-3p
- hsa-miR-5009-5p
- hsa-miR-501-3p
- hsa-miR-502-3p
- hsa-miR-507
- hsa-miR-516b-5p
- hsa-miR-543
- hsa-miR-544b
- hsa-miR-557
- hsa-miR-5584-3p
- hsa-miR-5584-5p
- hsa-miR-5589-3p
- hsa-miR-5706
- hsa-miR-617
- hsa-miR-619-3p
- hsa-miR-623
- hsa-miR-628-5p
- hsa-miR-6499-3p
- hsa-miR-6500-3p
- hsa-miR-6508-3p
- hsa-miR-6511a-5p
- hsa-miR-664a-3p
- hsa-miR-665
- hsa-miR-6779-5p
- hsa-miR-6780a-5p
- hsa-miR-6780b-3p
- hsa-miR-6785-5p
- hsa-miR-6788-5p
- hsa-miR-6799-5p
- hsa-miR-6801-5p
- hsa-miR-6808-5p
- hsa-miR-6832-3p
- hsa-miR-6833-5p
- hsa-miR-6835-3p
- hsa-miR-6839-5p
- hsa-miR-6847-5p
- hsa-miR-6859-5p
- hsa-miR-6861-3p
- hsa-miR-6864-3p
- hsa-miR-6866-5p
- hsa-miR-6873-5p
- hsa-miR-6875-5p
- hsa-miR-6881-3p
- hsa-miR-6883-5p
- hsa-miR-6884-5p
- hsa-miR-6893-5p
- hsa-miR-7106-5p
- hsa-miR-7159-3p
- hsa-miR-7160-5p
- hsa-miR-764
- hsa-miR-7847-3p
- hsa-miR-7850-5p
- hsa-miR-7851-3p
- hsa-miR-7976
- hsa-miR-7977
- hsa-miR-8058
- hsa-miR-8064
- hsa-miR-8070
- hsa-miR-8485
- hsa-miR-873-3p
- hsa-miR-877-3p
- hsa-miR-877-5p
- hsa-miR-887-5p
- hsa-miR-922
- hsa-miR-940
